Organism: Rattus norvegicus
Source: Gene Ontology annotations
Aspect: biological process
Evidence codes: IMP mutant phenotype; ISO sequence orthology

Genes annotated directly (4):
- Afdn (afadin, adherens junction formation factor): involved in, IMP PMID:22948147
- Grip1 (glutamate receptor interacting protein 1): involved in, IMP PMID:26109571
- Adrb2 (adrenoceptor beta 2): involved in, ISO
- Igsf11 (immunoglobulin superfamily, member 11): involved in, IMP (occurs in neuron) PMID:26595655

GO term: positive regulation of mini excitatory postsynaptic potential
Any process that increases the frequency, rate or extent of mini excitatory postsynaptic potential. Mini excitatory postsynaptic potential is a process that leads to a temporary increase in postsynaptic potential due to the flow of positively charged ions into the postsynaptic cell, induced by the spontaneous release of a single vesicle of an excitatory neurotransmitter into the synapse.
Identifier: GO:0061885
Parent terms: is a regulation of mini excitatory postsynaptic potential; is a positive regulation of excitatory postsynaptic potential
Regulates: positively regulates mini excitatory postsynaptic potential
